# medulla intrinsic neuron Mi12

Organism: Drosophila melanogaster
Source: Alliance of Genome Resources curated wild-type expression

Medulla intrinsic neuron with fine, extensive and bushy arborizations in medulla layers M2, M8 and M9.

Genes expressed here (1):
- Dll (Distal-less): (adult stage, in situ reporter) PMID:18403201

Identifier: FBbt:00003787
Synonyms: medullary intrinsic neuron Mi12; Mi12
Parent terms: is a medulla intrinsic columnar neuron
